# PMC10886582__F4

Organism: Homo sapiens
Source: Harmonizome dataset PFOCR Pathway Figure Associations 2024
Set type: pathway
Association: protein-pathway associations extracted from figures in published literature
Measurement: association by literature curation

Necroptosis signaling pathway (Pathway Figure Optical Character Recognition, )

Genes (9):
RIPK3 TAB2 TRAF2 FADD TRADD RIPK1 CYLD TAB1 MLKL

Study: PMC10886582
Link: https://pfocr.wikipathways.org/figures/PMC10886582__F4.html
